# GO0003755 peptidyl prolyl cis trans isomerase activity

Organism: Mus musculus
Source: miEAA, miRWalk GO mature

microRNAs (13):
mmu-miR-181a-5p, mmu-miR-340-5p, mmu-miR-34b-5p, mmu-miR-26a-5p, mmu-miR-24-3p, mmu-miR-17-5p, mmu-miR-301b-3p, mmu-miR-425-5p, mmu-miR-149-5p, mmu-miR-19b-3p, mmu-miR-15a-5p, mmu-miR-30e-5p, mmu-miR-324-3p
